Phenotype: decreased coronary flow rate
Species: Rattus norvegicus
Database: Rat Genome Database, Mammalian Phenotype annotations
Description: reduced rate of blood flow in the blood vessels supplying the heart
Identifier: MP:0003023
Synonyms: reduced coronary flow rate
Parent terms: is a abnormal coronary flow rate

Genes whose perturbation gives this phenotype (1):
- Wars2 (tryptophanyl tRNA synthetase 2 (mitochondrial)): PMID:27389904
